Organism: Danio rerio
Source: Gene Ontology annotations
Aspect: biological process
Evidence codes: IMP mutant phenotype

Genes annotated directly (1):
- mib1 (MIB E3 ubiquitin protein ligase 1): acts upstream of or within, IMP PMID:9007241

Further genes annotated to more specific terms (9):
- adgrg1 (adhesion G protein-coupled receptor G1)
- dock1 (dedicator of cytokinesis 1)
- egr2b (early growth response 2b)
- erbb3b (erb-b2 receptor tyrosine kinase 3b)
- foxd3 (forkhead box D3)
- kifbp (kinesin family binding protein)
- neurog1 (neurogenin 1)
- nsfa (N-ethylmaleimide-sensitive factor a)
- sbf1 (SET binding factor 1)

GO term: lateral line nerve development
The process whose specific outcome is the progression of the lateral line nerve over time, form its formation to the mature structure. Lateral line nerves project primarily to an octavolateralis column in the hindbrain that consists of the medial octavolateralis nucleus (MON), the caudal octavolateralis nucleus, and the magnocellular nucleus.
Identifier: GO:0048892
Synonyms: nLL development
Parent terms: is a cranial nerve development; part of lateral line system development
Child terms with annotated genes: afferent axon development in lateral line nerve (1); efferent axon development in a lateral line nerve (2); lateral line nerve glial cell differentiation (7); anterior lateral line nerve development (3); posterior lateral line nerve development (8)
